interleukin-3-mediated signaling pathway (GO:0038156)
Homo sapiens, miEAA, GO Annotations indirect mature

microRNAs (85):
- hsa-miR-6817-3p
- hsa-miR-4643
- hsa-miR-6895-3p
- hsa-miR-204-5p
- hsa-miR-939-3p
- hsa-miR-23a-5p
- hsa-miR-548as-3p
- hsa-miR-6778-3p
- hsa-miR-6888-3p
- hsa-miR-6818-3p
- hsa-miR-7114-3p
- hsa-miR-222-3p
- hsa-miR-23b-5p
- hsa-miR-4639-3p
- hsa-miR-7110-3p
- hsa-miR-4763-5p
- hsa-miR-3120-5p
- hsa-miR-603
- hsa-miR-141-3p
- hsa-miR-6747-3p
- hsa-miR-365a-5p
- hsa-miR-4722-3p
- hsa-miR-3182
- hsa-miR-124-3p
- hsa-miR-498-5p
- hsa-miR-518a-5p
- hsa-miR-8485
- hsa-miR-5589-3p
- hsa-miR-593-3p
- hsa-miR-6783-3p
- hsa-miR-1343-3p
- hsa-miR-527
- hsa-miR-375-3p
- hsa-miR-135a-5p
- hsa-miR-203a-3p
- hsa-miR-16-5p
- hsa-miR-1197
- hsa-miR-331-3p
- hsa-miR-155-3p
- hsa-miR-642b-3p
- hsa-miR-101-3p
- hsa-miR-7152-5p
- hsa-miR-8080
- hsa-miR-223-3p
- hsa-miR-195-5p
- hsa-miR-296-3p
- hsa-miR-221-3p
- hsa-miR-4768-5p
- hsa-miR-615-3p
- hsa-miR-6873-3p
- hsa-miR-486-3p
- hsa-miR-1180-5p
- hsa-miR-532-5p
- hsa-miR-6742-3p
- hsa-miR-216a-5p
- hsa-miR-5692a
- hsa-miR-568
- hsa-miR-4740-3p
- hsa-miR-1468-5p
- hsa-miR-452-5p
- hsa-miR-6727-3p
- hsa-miR-4766-5p
- hsa-miR-5190
- hsa-miR-6809-3p
- hsa-miR-1976
- hsa-miR-130b-5p
- hsa-miR-8052
- hsa-miR-3074-5p
- hsa-miR-365b-5p
- hsa-miR-26b-5p
- hsa-miR-642a-3p
- hsa-miR-4731-3p
- hsa-miR-4457
- hsa-miR-3199
- hsa-miR-6852-5p
- hsa-miR-1225-3p
- hsa-miR-6894-3p
- hsa-miR-125b-5p
- hsa-miR-99b-3p
- hsa-miR-6833-3p
- hsa-miR-4753-3p
- hsa-miR-4801
- hsa-miR-125a-5p
- hsa-miR-335-5p
- hsa-miR-4279
